Relations of Homo sapiens P2RY13 in curated interaction databases, through Pathway Commons

P2RY13 interacts with GJA8 (IntAct/BioGRID) [PMID 32296183]; GNAI3 (HPRD) [PMID 11961076]; GNAQ (HPRD) [PMID 11961076].